Organism: Bos taurus
Source: Gene Ontology annotations
Aspect: biological process
Evidence codes: IBA biological aspect of ancestor; IEA electronic annotation; ISS sequence or structural similarity

Genes annotated directly (3):
- SLC35A3 (solute carrier family 35 member A3): involved in, IEA; ISS
- SLC35B4 (solute carrier family 35 member B4): involved in, IBA
- SLC35D1 (solute carrier family 35 member D1): involved in, IEA

GO term: UDP-N-acetylglucosamine transmembrane transport
The process in which UDP-N-acetylglucosamine is transported across a membrane.
Identifier: GO:1990569
Parent terms: is a pyrimidine nucleotide-sugar transmembrane transport
